Organism: Homo sapiens
Source: DSigDB
Evidence: PubChem bioassay activity

Targets (6):
- ABHD5 (abhydrolase domain containing 5, lysophosphatidic acid acyltransferase): IC50 3.545 uM; IC50 5.632 uM
- ALDH1A1 (aldehyde dehydrogenase 1 family member A1): Potency 12.5893 uM
- HNF4A (hepatocyte nuclear factor 4 alpha)
- NFE2L2 (NFE2 like bZIP transcription factor 2): Potency 54.4827 uM
- PLIN1 (perilipin 1): IC50 3.708 uM
- PLIN5 (perilipin 5): IC50 3.545 uM; IC50 5.632 uM

Compound: citric acid
